Organism: Homo sapiens
Source: Harmonizome dataset GO Biological Process Annotations
Set type: biological process
Association: gene-biological process associations from curated gene annotations
Measurement: association by literature curation

Genes (14):
ST8SIA2 ST8SIA4 ST8SIA6 ST6GALNAC6 CLN6 ST3GAL5 ST8SIA3 NEU2 ITGB8 GM2A HEXB B4GALNT1 NEU3 NEU4

Gene set: ganglioside metabolic process
The chemical reactions and pathways involving ceramide oligosaccharides carrying in addition to other sugar residues, one or more sialic acid residues. (Gene Ontology, GO_0001573)
Link: http://amigo.geneontology.org/amigo/term/GO:0001573
